Gene set: Thymus-monocyte
Species: Homo sapiens
Database: Harmonizome dataset Tabula Sapiens Gene-Cell Associations
Description: monocyte from thymus associated with CL_0000576 (Tabula Sapiens)
Set type: cell type
Association: gene-cell type associations by differential expression of gene across cell types
Measurement: gene expression by RNA-seq

Genes (100):
C5AR2 FGL2 SLC16A6 ZDHHC20 THBS1 TMEM170B PTPRE C5AR1 NAIP CSGALNACT2 NLRP3 ADGRE2 DPYD OR2B11 IRAK3 AGTPBP1 TET3 TET2 ZEB2 CD300E DMXL2 COTL1 PLXNC1 RASSF2 ITGAX
GPCPD1 IL10 MEGF9 CPPED1 ARRB2 JAK2 STX11 AHR TLR4 MXD1 SLC11A1 TNFRSF1B IRS2 CYBB RILPL2 CTSS CLEC7A SPTLC2 GCA AGFG1 FGR CHST15 MYD88 NOD2 AGO4
MNDA MAFB RNF144B LYN SAP30 CYB5R4 NCF2 FLT3 LFNG CCDC88A AREG PTAFR GLIPR2 LILRB2 IFI30 ADAP1 SULT1A1 ST8SIA4 TBXAS1 ACTR2 MPEG1 ACSL1 NAMPT VCAN ITGAM
RGS18 HCLS1 CLEC4A AP1S2 SLC43A2 CD1D FAR2 IL17RA SLC36A1 USP15 FFAR2 THEMIS2 RIN3 MYO1G TNFSF13B AIF1 HCK NAGA STXBP2 EFHD2 RNF149 TLR2 NACC2 MAP3K8 SAMSN1
